ubiquitin protein ligase activity
Mus musculus, Gene Ontology annotations

Catalysis of the transfer of ubiquitin to a substrate protein via the reaction X-ubiquitin + S = X + S-ubiquitin, where X is either an E2 or E3 enzyme, the X-ubiquitin linkage is a thioester bond, and the S-ubiquitin linkage is an amide bond: an isopeptide bond between the C-terminal glycine of ubiquitin and the epsilon-amino group of lysine residues in the substrate or, in the linear extension of ubiquitin chains, a peptide bond the between the C-terminal glycine and N-terminal methionine of ubiquitin residues.

Identifier: GO:0061630
Synonyms: protein ubiquitination activity; ubiquitin ligase activity
Parent terms: is a ubiquitin-protein transferase activity; is a ubiquitin-like protein ligase activity
Child terms with annotated genes: ubiquitin-ubiquitin ligase activity (16); histone ubiquitin ligase activity (14)
Aspect: molecular function
Evidence codes: EXP inferred from experiment; IBA biological aspect of ancestor; IC inferred by curator; IDA direct assay; IEA electronic annotation; IGI genetic interaction; IMP mutant phenotype; ISA sequence alignment; ISO sequence orthology; ISS sequence or structural similarity; TAS traceable author statement

Genes annotated directly (139):
- Amfr (autocrine motility factor receptor): enables, IEA; ISO; ISS; IBA
- Anapc11 (anaphase promoting complex subunit 11): enables, IEA; ISO; IBA
- Ark2c (arkadia (RNF111) C-terminal like ring finger ubiquitin ligase 2C): enables, IDA PMID:23610558; IEA; IBA; ISO
- Armc5 (armadillo repeat containing 5): enables, IDA PMID:39491648
- Asb1 (ankyrin repeat and SOCS box-containing 1): contributes to, IEA; ISO
- Asb12 (ankyrin repeat and SOCS box-containing 12): contributes to, IBA; IEA; ISO
- Asb2 (ankyrin repeat and SOCS box-containing 2): contributes to, IDA (has input Flnb) PMID:19300455; IEA; ISO
- Asb4 (ankyrin repeat and SOCS box-containing 4): enables, IDA PMID:17636018
- Brap (BRCA1 associated protein): enables, IEA; ISO; IBA
- Btrc (beta-transducin repeat containing protein): enables, IDA (has input Ctnnb1) PMID:10228155
- Cbl (Cbl proto-oncogene): enables, IGI with Egfr (part of protein ubiquitination; part of negative regulation of epidermal growth factor receptor signaling pathway; part of ubiquitin-dependent endocytosis; has input Egfr) PMID:11823423; EXP PMID:12649282; IMP (part of negative regulation of epidermal growth factor receptor signaling pathway) PMID:12754251; IDA (occurs in plasma membrane; directly positively regulates ubiquitin binding) PMID:15383614; 9 more
- Cblc (Cbl proto-oncogene c): enables, IEA; IBA; ISO; ISO PMID:11162497
- Cbll1 (Cbl proto-oncogene like 1): enables, IDA (has input Cdh1) PMID:11836526; IEA; IBA; ISO
- Ccnb1ip1 (cyclin B1 interacting protein 1): enables, TAS PMID:24390283; IEA; IBA
- Chfr (checkpoint with forkhead and ring finger domains): enables, IMP (has input Aurka) PMID:15793587; IEA
- Cul1 (cullin 1): contributes to, IC PMID:12665572
- D7Ertd443e (DNA segment, Chr 7, ERATO Doi 443, expressed): enables, IDA PMID:24240685; IBA
- Fancf (Fanconi anemia, complementation group F): contributes to, IMP (occurs in fibroblast; has input Fancd2) PMID:21915857
- Fancl (Fanconi anemia, complementation group L): enables, IDA (has input Fancd2) PMID:21229326; IEA; ISO; IBA
- Fbxo15 (F-box protein 15): contributes to, IC PMID:12665572
- Fbxo4 (F-box protein 4): enables, IDA PMID:21911473
- Fbxo6 (F-box protein 6): contributes to, IDA PMID:12939278; TAS PMID:21062743; IBA
- Fbxw11 (F-box and WD-40 domain protein 11): contributes to, IDA PMID:11896578; IBA
- Fbxw8 (F-box and WD-40 domain protein 8): enables, IC (has input Pou5f1) PMID:29153991
- G2e3 (G2/M-phase specific E3 ubiquitin ligase): enables, IDA PMID:18511420; IEA; IBA
- Hdac6 (histone deacetylase 6): enables, IMP (has input Msh2) PMID:24882211; ISS; IEA; ISO
- Hectd1 (HECT domain E3 ubiquitin protein ligase 1): enables, IDA PMID:22431752; IEA; IBA; ISO
- Herc4 (hect domain and RLD 4): enables, TAS PMID:17967448; IEA; IBA
- Herc6 (hect domain and RLD 6): enables, ISO; IBA
- Huwe1 (HECT, UBA and WWE domain containing 1): enables, EXP PMID:18488021; IDA (has input Ppara; occurs in hepatocyte) PMID:29331071; IEA; ISS; 2 more
- Itch (itchy, E3 ubiquitin protein ligase): enables, EXP PMID:15358865; EXP PMID:16446428; EXP PMID:17592138; EXP PMID:18628966; 8 more
- Jade2 (jade family PHD finger 2): enables, IDA PMID:25018020; IEA; ISO
- Kcmf1 (potassium channel modulatory factor 1): enables, IEA; ISO; ISS; IBA
- Lonrf2 (LON peptidase N-terminal domain and ring finger 2): enables, IDA (occurs in neuron) PMID:37474791; IBA
- Ltn1 (listerin E3 ubiquitin protein ligase 1): enables, IDA PMID:19196968; IEA; IBA; ISO
- Marchf1 (membrane associated ring-CH-type finger 1): enables, IDA (has input H2-Ab1) PMID:17255932; IEA; IBA; ISO
- Marchf2 (membrane associated ring-CH-type finger 2): enables, EXP PMID:32935379; IEA; ISS; ISO
- Marchf8 (membrane associated ring-CH-type finger 8): enables, IDA (has input Cd86) PMID:16785530; IDA (has input H2-Eb1) PMID:16785530; IEA; ISS; 2 more
- Mdm2 (MDM2 proto-oncogene): enables, IDA (has input Ar) PMID:12145204; EXP PMID:14642282; IEA; IBA; 1 more
- Mgrn1 (mahogunin, ring finger 1): enables, IDA PMID:12560552; IDA PMID:32966817; IMP PMID:32966817; IEA; 1 more
- Mib2 (mindbomb E3 ubiquitin protein ligase 2): enables, IDA PMID:15824097; IEA; IBA
- Mkrn2 (makorin, ring finger protein, 2): enables, IDA (has input Rela) PMID:28378844; IEA; IBA
- Msl2 (MSL complex subunit 2): enables, EXP PMID:38030723; IEA; ISS; IBA; 1 more
- Mylip (myosin regulatory light chain interacting protein): enables, IMP (has input Ldlr) PMID:19520913; IEA; ISO; IBA
- Nedd4 (neural precursor cell expressed, developmentally down-regulated 4): enables, IDA (has input N4bp1) PMID:11717310; IDA (has input N4bp2) PMID:11717310; IDA PMID:9182527; IEA; 3 more
- Nedd4l (neural precursor cell expressed, developmentally down-regulated gene 4-like): enables, IDA (has input Ocln) PMID:20504882; IDA (part of ubiquitin-dependent protein catabolic process) PMID:32175648; IEA; ISS; 2 more
- Neurl1a (neuralized E3 ubiquitin protein ligase 1A): enables, IDA (has input Cpeb3) PMID:22153079; IEA; IBA
- Neurl1b (neuralized E3 ubiquitin protein ligase 1B): enables, IDA PMID:17003037; IEA; IBA
- Neurl3 (neuralized E3 ubiquitin protein ligase 3): enables, IGI with Ube2e1 PMID:15936721; IEA; IBA; ISO
- Nhlrc1 (NHL repeat containing 1): enables, IDA (has input Agl) PMID:17908927; IEA; IBA
- Pdzrn3 (PDZ domain containing RING finger 3): enables, IDA (has input Musk) PMID:17576800; IEA; IBA
- Peli1 (pellino 1): enables, IDA (has input Ripk1) PMID:19734906; IEA; ISS; IBA; 1 more
- Peli3 (pellino 3): enables, IMP (has input Traf6) PMID:23042151; IDA (has input Ripk2; part of positive regulation of nucleotide-binding oligomerization domain containing 2 signaling pathway; part of protein K63-linked ubiquitination) PMID:23892723; IEA; IBA; 1 more
- Phf7 (PHD finger protein 7): enables, EXP PMID:32726616; EXP PMID:37993255; IEA; IBA
- Pja1 (praja ring finger ubiquitin ligase 1): enables, IDA PMID:11959851; IEA; IBA
- Ppil2 (peptidylprolyl isomerase (cyclophilin)-like 2): enables, IEA; ISO; ISS; IBA
- Prkn (parkin RBR E3 ubiquitin protein ligase): enables, IDA (has input Sh3gl2) PMID:20064468; IDA PMID:28063983; IEA; ISO; 2 more
- Prpf19 (pre-mRNA processing factor 19): enables, IEA; ISO; ISS
- Rabgef1 (RAB guanine nucleotide exchange factor (GEF) 1): enables, IDA PMID:17341663
- Rad18 (RAD18 E3 ubiquitin protein ligase): enables, IDA PMID:17720710; IEA
- Rag1 (recombination activating 1): enables, IDA PMID:12629039; IDA PMID:14671314; IDA PMID:20122409; IEA; 2 more
- Rbx1 (ring-box 1): enables, IEA; ISO; IBA
- Rlim (ring finger protein, LIM domain interacting): enables, IDA (has input Limk1) PMID:16204183; IEA; ISS; IBA; 1 more
- Rnf11 (ring finger protein 11): enables, IBA; ISO
- Rnf111 (ring finger protein 111): enables, IMP (has input Smad7; part of positive regulation of transforming growth factor beta receptor signaling pathway) PMID:16601693; EXP PMID:23530056; IEA; IBA; 1 more
- Rnf112 (ring finger protein 112): enables, IDA PMID:26212327; IEA
- Rnf115 (ring finger protein 115): enables, EXP PMID:17462600; IDA PMID:23418353; IEA; IBA; 1 more
- Rnf122 (ring finger protein 122): enables, ISS; IEA; ISO
- Rnf126 (ring finger protein 126): enables, IDA PMID:23418353; IEA; IBA; ISO
- Rnf128 (ring finger protein 128): enables, IDA PMID:12435366; IEA; ISS; IBA; 2 more
- Rnf13 (ring finger protein 13): enables, IDA PMID:19292867; IEA; IBA; ISO
- Rnf133 (ring finger protein 133): enables, EXP PMID:18574499; IEA; IBA
- Rnf145 (ring finger protein 145): enables, EXP PMID:29068315; EXP PMID:29374057; IEA; IBA
- Rnf149 (ring finger protein 149): enables, IDA (has input Braf) PMID:22628551; IEA; IBA
- Rnf157 (ring finger protein 157): enables, EXP PMID:25342469; IEA; ISS; IBA; 1 more
- Rnf170 (ring finger protein 170): enables, IDA PMID:31076723; IEA; ISO
- Rnf180 (ring finger protein 180): enables, IDA (has input Zic2) PMID:18363970; IEA; IBA
- Rnf183 (ring finger protein 183): enables, IMP PMID:29300766; IDA PMID:31732153; IEA; IBA; 1 more
- Rnf2 (ring finger protein 2): enables, EXP PMID:15525528; IDA PMID:16359901; EXP PMID:22325148; IDA (has input Ambra1; negatively regulates autophagy; part of protein polyubiquitination; positively regulates proteasome-mediated ubiquitin-dependent protein catabolic process) PMID:24980959; 3 more
- Rnf212b (ring finger protein 212B): enables, IDA PMID:38865271; IEA
- Rnf217 (ring finger protein 217): enables, EXP PMID:33895792; IEA; IBA
- Rnf220 (ring finger protein 220): enables, IDA PMID:20170641; IDA PMID:41219491; IEA; IBA; 1 more
- Rnf25 (ring finger protein 25): enables, IDA (has input Nkd2) PMID:18757723; IEA; IBA; ISO
- Rnf31 (ring finger protein 31): enables, IMP (part of protein polyubiquitination; part of positive regulation of canonical NF-kappaB signal transduction; has input Ikbkg) PMID:19136968; IEA; ISS; IBA; 1 more
- Rnf6 (ring finger protein (C3H2C3 type) 6): enables, IDA (has input Limk1) PMID:16204183; IDA PMID:36088389; IEA; IBA; 1 more
- Rnf7 (ring finger protein 7): enables, IMP (has input Dab1) PMID:24210661; IEA; ISS; IBA; 1 more
- Rnf8 (ring finger protein 8): enables, IMP PMID:19015238; IEA; IBA; ISO
- Siah1a (siah E3 ubiquitin protein ligase 1A): enables, TAS PMID:11884614; IMP (has input UniProtKB:O15169) PMID:28546513; IEA; ISO; 1 more
- Siah1b (siah E3 ubiquitin protein ligase 1B): enables, TAS PMID:11884614; IEA; ISS; IBA; 1 more
- Siah2 (siah E3 ubiquitin protein ligase 2): enables, EXP PMID:26070566; IMP PMID:26392558; IEA; IBA; 1 more
- Smurf1 (SMAD specific E3 ubiquitin protein ligase 1): enables, IDA (has input Ptch1; part of ubiquitin-dependent protein catabolic process; part of lysosomal protein catabolic process; part of positive regulation of smoothened signaling pathway) PMID:24925320; IMP PMID:37330913; TAS; IEA; 3 more
- Smurf2 (SMAD specific E3 ubiquitin protein ligase 2): enables, IDA (has input Ptch1; part of ubiquitin-dependent protein catabolic process; part of lysosomal protein catabolic process; part of positive regulation of smoothened signaling pathway) PMID:24925320; TAS; IEA; ISS; 2 more
- Stub1 (STIP1 homology and U-Box containing protein 1): enables, EXP PMID:11435423; IDA (has input Stub1) PMID:21855799; IDA (part of ubiquitin-dependent protein catabolic process; part of protein ubiquitination; has input Lrrk2) PMID:27273569; IDA (has input Pparg; occurs in macrophage) PMID:35710596; 3 more
- Syvn1 (synovial apoptosis inhibitor 1, synoviolin): enables, IDA PMID:21911472; IMP PMID:29907570; EXP PMID:30389664; IEA; 3 more
- Traf2 (TNF receptor-associated factor 2): enables, IDA (has input Mlst8; part of TORC2 complex disassembly; part of TORC1 complex assembly; part of protein K63-linked ubiquitination) PMID:28489822; IEA; ISS; ISO
- Traf3ip2 (TRAF3 interacting protein 2): enables, IDA (part of protein polyubiquitination; part of gene expression; part of interleukin-17-mediated signaling pathway; has input Traf6) PMID:19825828; IEA; ISO
- Traf6 (TNF receptor-associated factor 6): enables, IDA (part of positive regulation of type I interferon production; has input Irf7; directly positively regulates DNA-binding transcription factor activity, RNA polymerase II-specific) PMID:15361868; IDA PMID:16252010; IGI with Nlrc3 (part of positive regulation of canonical NF-kappaB signal transduction) PMID:22863753; IMP (has input Irf7) PMID:23042151; 4 more
- Traip (TRAF-interacting protein): enables, IDA PMID:17544371; EXP PMID:22945920; IEA; IBA; 1 more
- Trim11 (tripartite motif-containing 11): enables, IDA PMID:18574153; EXP PMID:18628401; IEA; IBA; 1 more
- Trim15 (tripartite motif-containing 15): enables, IBA; ISO
- Trim17 (tripartite motif-containing 17): enables, EXP PMID:20559321; IEA; IBA
- Trim2 (tripartite motif-containing 2): enables, IDA (has input Nefl) PMID:18687884; IDA (has input Bcl2l11) PMID:21478148; IEA; IBA; 1 more
- Trim21 (tripartite motif-containing 21): enables, EXP PMID:17579016; IEA; ISS; IBA; 1 more
- Trim24 (tripartite motif-containing 24): enables, IDA (has input Trp53) PMID:19556538; IEA; IBA; ISO
- Trim3 (tripartite motif-containing 3): enables, IDA PMID:24393003; IEA; ISS; IBA; 1 more
- Trim30a (tripartite motif-containing 30A): enables, IDA (has input Sting1; part of proteasome-mediated ubiquitin-dependent protein catabolic process; part of negative regulation of cGAS/STING signaling pathway) PMID:26114947; IEA; IBA
- Trim30b (tripartite motif-containing 30B): enables, IBA; ISO
- Trim31 (tripartite motif-containing 31): enables, IDA (part of ubiquitin-dependent protein catabolic process; part of protein K48-linked ubiquitination; has input Nlrp3) PMID:27929086; IDA (has input Mavs; part of antiviral innate immune response) PMID:27992402; IEA; IBA; 1 more
- Trim32 (tripartite motif-containing 32): enables, IDA PMID:16243356; IDA (has input Myc) PMID:19269368; IEA; ISS; 2 more
- Trim33 (tripartite motif-containing 33): enables, IDA PMID:26624618; IEA; IBA
- Trim36 (tripartite motif-containing 36): enables, EXP PMID:19232519; IEA; ISS; ISO
- Trim38 (tripartite motif-containing 38): enables, EXP PMID:22539786; IDA (has input Ticam1; part of protein K48-linked ubiquitination; part of proteasome-mediated ubiquitin-dependent protein catabolic process) PMID:26392463; IEA; IBA
- Trim41 (tripartite motif-containing 41): enables, EXP PMID:33640899; IEA; IBA; ISO
- Trim50 (tripartite motif-containing 50): enables, EXP PMID:29604308; IEA; IBA; ISO
- Trim56 (tripartite motif-containing 56): enables, IDA (has input Sting1) PMID:21074459; IDA PMID:21074459; IDA (has input Cgas) PMID:29426904; IEA; 2 more
- Trim58 (tripartite motif-containing 58): enables, IDA PMID:25241935; IEA; IBA
- Trim59 (tripartite motif-containing 59): enables, IDA PMID:22588174; EXP PMID:29467473; IEA; IBA; 1 more
- Trim6 (tripartite motif-containing 6): enables, EXP PMID:22328504; IEA; IBA; ISO
- Trim63 (tripartite motif-containing 63): enables, IDA (has input Tnni3) PMID:15601779; IEA; ISS; IBA; 1 more
- Trim71 (tripartite motif-containing 71): enables, IDA (has input Ago2) PMID:19898466; IDA (has input Ago2) PMID:22508726; IEA; IBA
- Trim72 (tripartite motif-containing 72): enables, IMP (has input Irs1) PMID:23965929; IEA; IBA
- Ube2o (ubiquitin-conjugating enzyme E2O): enables, ISO; IEA
- Ube3a (ubiquitin protein ligase E3A): enables, EXP PMID:20211139; IDA (has input Lamtor1; part of negative regulation of TORC1 signaling; part of proteasome-mediated ubiquitin-dependent protein catabolic process) PMID:30020076; IDA PMID:9182527; IEA; 2 more
- Ube4a (ubiquitination factor E4A): enables, IDA PMID:11435423; IEA
- Ube4b (ubiquitination factor E4B): enables, IDA PMID:11435423; TAS PMID:12504083; IDA PMID:15466860; IDA (has input Ube4b) PMID:20017557; 3 more
- Ubox5 (U box domain containing 5): enables, IDA PMID:11435423; IEA
- Ubr1 (ubiquitin protein ligase E3 component n-recognin 1): enables, IDA PMID:11689692; EXP PMID:14585983; IDA (part of ubiquitin-dependent protein catabolic process via the N-end rule pathway) PMID:19008229; IEA; 2 more
- Ubr2 (ubiquitin protein ligase E3 component n-recognin 2): enables, IGI with Ubr1 PMID:11689692; IDA PMID:14585983; IDA (part of ubiquitin-dependent protein catabolic process via the N-end rule pathway) PMID:19008229; IDA (has input UniProtKB:Q2LKW6-PRO_0000452855; positively regulates pyroptotic inflammatory response; part of ubiquitin-dependent protein catabolic process via the N-end rule pathway) PMID:31268597; 3 more
- Ubr3 (ubiquitin protein ligase E3 component n-recognin 3): enables, IDA PMID:17462990; IEA; IBA
- Ubr4 (ubiquitin protein ligase E3 component n-recognin 4): enables, IDA (part of ubiquitin-dependent protein catabolic process via the N-end rule pathway) PMID:19008229; IEA; ISS; IBA; 1 more
- Ubr5 (ubiquitin protein ligase E3 component n-recognin 5): enables, IDA (part of ubiquitin-dependent protein catabolic process via the N-end rule pathway) PMID:19008229; IEA; ISS; ISO
- Uhrf1 (ubiquitin-like, containing PHD and RING finger domains, 1): enables, IDA PMID:14993289; IDA (has input Uhrf1) PMID:14993289; EXP PMID:26065575; EXP PMID:29053958; 4 more
- Uhrf2 (ubiquitin-like, containing PHD and RING finger domains 2): enables, IEA; IBA; ISO; ISO PMID:14741369
- Wsb1 (WD repeat and SOCS box-containing 1): enables, IDA (part of protein K27-linked ubiquitination; has input Lrrk2) PMID:27273569
- Wwp1 (WW domain containing E3 ubiquitin protein ligase 1): enables, EXP PMID:16728642; IDA (has input Erbb4) PMID:19561640; IEA; ISS; 2 more
- Wwp2 (WW domain containing E3 ubiquitin protein ligase 2): enables, IDA (has input Pou5f1) PMID:15047715; IEA; IBA; ISO
- Znrf1 (zinc and ring finger 1): enables, IDA (has input Akt1) PMID:22057101; IEA; ISS; IBA; 2 more
- Znrf2 (zinc and ring finger 2): enables, IEA; ISS; IBA; ISO; 1 more
- Zswim2 (zinc finger SWIM-type containing 2): enables, IDA (has input Zswim2) PMID:16522193; IEA

Genes annotated directly: enables, IEA; ISS; ISO (32):
- Brca1 (breast cancer 1, early onset)
- Cnot4 (CCR4-NOT transcription complex, subunit 4)
- Dcst1 (DC-STAMP domain containing 1)
- Hltf (helicase-like transcription factor)
- Irf2bpl (interferon regulatory factor 2 binding protein-like)
- Lrsam1 (leucine rich repeat and sterile alpha motif containing 1)
- Maea (macrophage erythroblast attacher)
- Marchf7 (membrane associated ring-CH-type finger 7)
- Mid2 (midline 2)
- Mul1 (mitochondrial ubiquitin ligase activator of NFKB 1)
- Nsmce1 (NSE1 homolog, SMC5-SMC6 complex component)
- Obi1 (ORC ubiquitin ligase 1)
- Pex10 (peroxisomal biogenesis factor 10)
- Pex2 (peroxisomal biogenesis factor 2)
- Pias4 (protein inhibitor of activated STAT 4)
- Rfwd3 (ring finger and WD repeat domain 3)
- Rmnd5a (required for meiotic nuclear division 5 homolog A)
- Rmnd5b (required for meiotic nuclear division 5 homolog B)
- Rnf123 (ring finger protein 123)
- Rnf135 (ring finger protein 135)
- Rnf146 (ring finger protein 146)
- Rnf213 (ring finger protein 213)
- Traf4 (TNF receptor associated factor 4)
- Traf7 (TNF receptor-associated factor 7)
- Trim16 (tripartite motif-containing 16)
- Trim23 (tripartite motif-containing 23)
- Trim25 (tripartite motif-containing 25)
- Trim65 (tripartite motif-containing 65)
- Trim9 (tripartite motif-containing 9)
- Ttc3 (tetratricopeptide repeat domain 3)
- Wdr24 (WD repeat domain 24)
- Zfp91 (zinc finger protein 91)

Genes annotated directly: enables, IEA; ISS; IBA; ISO (59):
- Rnf19b (ring finger protein 19B)
- Birc7 (baculoviral IAP repeat-containing 7)
- Rc3h2 (ring finger and CCCH-type zinc finger domains 2)
- Rnf34 (ring finger protein 34)
- Trim27 (tripartite motif-containing 27)
- Bfar (bifunctional apoptosis regulator)
- Rnf167 (ring finger protein 167)
- Cblb (Cbl proto-oncogene b)
- Trim45 (tripartite motif-containing 45)
- Rnf139 (ring finger protein 139)
- Rnf166 (ring finger protein 166)
- Dtx3 (deltex 3, E3 ubiquitin ligase)
- Herc2 (HECT and RLD domain containing E3 ubiquitin protein ligase 2)
- Rnf5 (ring finger protein 5)
- Trim10 (tripartite motif-containing 10)
- Trim37 (tripartite motif-containing 37)
- Trim40 (tripartite motif-containing 40)
- Trim7 (tripartite motif-containing 7)
- Xiap (X-linked inhibitor of apoptosis)
- Rchy1 (ring finger and CHY zinc finger domain containing 1)
- Arel1 (apoptosis resistant E3 ubiquitin protein ligase 1)
- Rbbp6 (retinoblastoma binding protein 6, ubiquitin ligase)
- Trim26 (tripartite motif-containing 26)
- Trim55 (tripartite motif-containing 55)
- Ube3d (ubiquitin protein ligase E3D)
- Rnft1 (ring finger protein, transmembrane 1)
- Arih1 (ariadne RBR E3 ubiquitin protein ligase 1)
- Sh3rf3 (SH3 domain containing ring finger 3)
- Rnf26 (ring finger protein 26)
- Rnf144b (ring finger protein 144B)
- Rnf138 (ring finger protein 138)
- Rnf10 (ring finger protein 10)
- Pja2 (praja ring finger ubiquitin ligase 2)
- Trim69 (tripartite motif-containing 69)
- Rnf4 (ring finger protein 4)
- Rffl (ring finger and FYVE like domain containing protein)
- Rnf185 (ring finger protein 185)
- Sh3rf1 (SH3 domain containing ring finger 1)
- Znrf4 (zinc and ring finger 4)
- Rnf216 (ring finger protein 216)
- Trim28 (tripartite motif-containing 28)
- Marchf6 (membrane associated ring-CH-type finger 6)
- Sh3rf2 (SH3 domain containing ring finger 2)
- Cop1 (COP1, E3 ubiquitin ligase)
- Rnf14 (ring finger protein 14)
- Peli2 (pellino 2)
- Rbck1 (RanBP-type and C3HC4-type zinc finger containing 1)
- Trip12 (thyroid hormone receptor interactor 12)
- Marchf5 (membrane associated ring-CH-type finger 5)
- Zfp598 (zinc finger protein 598)
- Mycbp2 (MYC binding protein 2, E3 ubiquitin protein ligase)
- Rnf114 (ring finger protein 114)
- Ube3c (ubiquitin protein ligase E3C)
- Rnf152 (ring finger protein 152)
- Rnf144a (ring finger protein 144A)
- Arih2 (ariadne RBR E3 ubiquitin protein ligase 2)
- Rnf186 (ring finger protein 186)
- Rnf181 (ring finger protein 181)
- Trim62 (tripartite motif-containing 62)

Genes annotated directly: enables, IEA; ISO (15):
- Traf3 (TNF receptor-associated factor 3)
- Vps18 (VPS18 CORVET/HOPS core subunit)
- Cul4a (cullin 4A)
- Irf2bp1 (interferon regulatory factor 2 binding protein 1)
- Rnf182 (ring finger protein 182)
- Rnf168 (ring finger protein 168)
- Traf5 (TNF receptor-associated factor 5)
- Ppp1r11 (protein phosphatase 1, regulatory inhibitor subunit 11)
- Cul3 (cullin 3)
- Mex3c (mex3 RNA binding family member C)
- Trim47 (tripartite motif-containing 47)
- Nfx1 (nuclear transcription factor, X-box binding 1)
- Trim8 (tripartite motif-containing 8)
- Nt5c2 (5'-nucleotidase, cytosolic II)
- Cdc42 (cell division cycle 42)

Genes annotated directly: contributes to, ISO; IEA (10):
Med31, Med1, Cdk8, Med17, Med21, Med11, Med30, Med10, Med7, Med12

Genes annotated directly: enables, IEA (24):
Fbxo30, Marchf4, Rnf187, Lnx1, Rnf169, Dzip3, Ube2d2a, Pias2, Pias1, Fbxo40, Mid1, Rnf138rt1, Znfx1, Siah3, Rnf103, Ubr7, Marchf9, E4f1, Herc1, Marchf3, Ube2d1, Marchf10, Marchf11, Hectd3

Genes annotated directly: enables, IEA; IBA (21):
- Birc3 (baculoviral IAP repeat-containing 3)
- Triml1 (tripartite motif family-like 1)
- Rnft2 (ring finger protein, transmembrane 2)
- Trim68 (tripartite motif-containing 68)
- Trim35 (tripartite motif-containing 35)
- Nosip (nitric oxide synthase interacting protein)
- Rnf43 (ring finger protein 43)
- Ring1 (ring finger protein 1)
- Birc2 (baculoviral IAP repeat-containing 2)
- Rnf20 (ring finger protein 20)
- Hecw2 (HECT, C2 and WW domain containing E3 ubiquitin protein ligase 2)
- Bard1 (BRCA1 associated RING domain 1)
- Trim39 (tripartite motif-containing 39)
- Dtx1 (deltex 1, E3 ubiquitin ligase)
- Rnf130 (ring finger protein 130)
- Znrf3 (zinc and ring finger 3)
- Mib1 (MIB E3 ubiquitin protein ligase 1)
- Hace1 (HECT domain and ankyrin repeat containing, E3 ubiquitin protein ligase 1)
- Dtx2 (deltex 2, E3 ubiquitin ligase)
- Hecw1 (HECT, C2 and WW domain containing E3 ubiquitin protein ligase 1)
- Rnf40 (ring finger protein 40)

Genes annotated directly: enables, IBA (32):
Ark2n, Birc5, Bspry, Gid4, Lonrf1, Lonrf3, Mefv, Neurl2, Neurl4, Nhlrc3, Rfpl4, Rnf150, Rnf151, Rnf208, Rnf215, Rnf223, Rnf225, Rnf227, Rnf44, Rpgr, Sharpin, Trim12a, Trim12c, Trim14, Trim30c,
Trim44, Trim5, Trim54, Trim60, Trim66, Trim75, Triml2

Genes annotated directly: contributes to, ISO (8):
Ccnc, Med18, Med20, Med23, Med24, Med27, Med6, Med8

Genes annotated directly: enables, ISO (8):
Fbxl22, Map3k1, Rad54l2, Rnf113a1, Rnf113a2, Rnf39, Trim52, Vps11

Genes annotated directly: enables, IEA; ISS; IBA (7):
- Rnf121 (ring finger protein 121)
- Hectd2 (HECT domain E3 ubiquitin protein ligase 2)
- Rnf19a (ring finger protein 19A)
- Trim13 (tripartite motif-containing 13)
- Trim34b (tripartite motif-containing 34B)
- Trim34a (tripartite motif-containing 34A)
- Ankib1 (ankyrin repeat and IBR domain containing 1)

Genes annotated directly: contributes to, IBA (6):
- Anapc10 (anaphase promoting complex subunit 10)
- Fbxo2 (F-box protein 2)
- Fbxo44 (F-box protein 44)
- Nccrp1 (non-specific cytotoxic cell receptor protein 1 homolog (zebrafish))
- Fbxo17 (F-box protein 17)
- Fbxo27 (F-box protein 27)

Genes annotated directly: enables, IEA; IBA; ISO (14):
Dtx3l, Dtx4, Mkrn1, Mkrn3, Rc3h1, Rnf125, Rnf26rt, Rnf38, Rnf41, Rnf7l, Shprh, Tmem129, Topors, Ube3b

Genes annotated directly: enables, IBA; IEA (5):
Trim43a, Trim30d, Trim43b, Rnf148, Trim43c

Complexes and other annotated entities (2):
- CRL4-DDB2 E3 ubiquitin ligase complex, CUL4A variant: enables, EXP PMID:22118460
- CRL4-DDB2 E3 ubiquitin ligase complex, CUL4B variant: enables, ISS

Further genes annotated to more specific terms (3):
Ube2k Pcgf3 Pcgf5
